Organism: Homo sapiens
Source: Enrichr library PFOCR Pathways 2023
Set type: genes read from a pathway figure of a published paper
Resource: https://pfocr.wikipathways.org/

Genes (10):
CCL12, CCL2, CXCL1, CXCL2, CXCL3, IL12A, IL20, NFKB1, RIPK2, TNFSF9

Gene list: PMC3382223 F2
Study: PMC3382223
